Compound: AG1296 (Tyrphostin)
Species: Homo sapiens
Database: DSigDB
Evidence: kinase inhibitor profiling, MRC panel

Targets (1):
- AURKB (aurora kinase B): 15.0% of control activity at 10.00uM
